Organism: Homo sapiens
Source: Harmonizome dataset Pathway Commons Protein-Protein Interactions
Set type: interacting protein
Association: protein-protein associations from low-throughput or high-throughput protein-protein interaction data
Measurement: association by data aggregation

Genes (44):
SHOC2 ADISSP ERBIN PIH1D1 CLIC1 RPAP3 PPP1CB PFDN6 YLPM1 RRP1B PPP1R10 URI1 PPP1R18 PPP1R13L PPP1CC PPP1R8 CCDC85C WDR82 POLR2E PPP1R9A LMTK2 KIF18A SCRIB PPP1R7 ZFYVE9
PPP1R2 CNST PPP1R11 CDCA2 PDRG1 DNAAF10 EPS8 RUVBL2 CCDC85B PPP1R13B PPP3CB NUP50 RIF1 PPP1CA TP53BP2 MKI67 PFDN2 PPP1R9B TOX4

Gene list: TPRN
taperin. This locus encodes a sensory epithelial protein. It was defined by linkage analysis in three Pakistani families to lie between D9S1818 (centromeric) and D9SH6 (telomeric). Mutations at this locus have been associated with autosomal recessive deafness. [provided by RefSeq, Oct 2010] (NCBI Entrez Gene Database, 286262)
Link: http://www.ncbi.nlm.nih.gov/gene/286262
